su6656
Homo sapiens, DSigDB

Evidence: Therapeutic Target Database

Inhibitor (5):
AURKB, AURKC, LCK, RET, SRC
